positive regulation of homocysteine metabolic process (GO:0050668)
Mus musculus, miEAA, GO Annotations indirect mature

microRNAs (19):
mmu-miR-3097-3p mmu-miR-1264-3p mmu-miR-362-3p mmu-miR-211-5p mmu-miR-544-5p mmu-miR-881-3p mmu-miR-129-2-3p mmu-miR-1905 mmu-miR-717 mmu-miR-3087-3p mmu-miR-3085-3p mmu-miR-674-5p mmu-miR-3064-5p mmu-miR-667-3p mmu-miR-343 mmu-miR-3473d mmu-miR-204-5p mmu-miR-129-1-3p mmu-miR-329-3p
